regulation of RNA polymerase II regulatory region sequence-specific DNA binding
Homo sapiens, Harmonizome dataset GO Biological Process Annotations 2023

Any process that modulates the frequency, rate or extent of RNA polymerase II regulatory region sequence-specific DNA binding. (Gene Ontology, GO_1903025)

Link: http://amigo.geneontology.org/amigo/term/GO_1903025
Set type: biological process
Association: gene-biological process associations from curated gene annotations
Measurement: association by literature curation

Genes (10):
DAZAP2 DDIT3 DDRGK1 EP300 HAND1 LAMTOR5 NSD1 TAF1 TMSB4X ZNF593
